Organism: Danio rerio
Source: Alliance of Genome Resources curated wild-type expression
Aspect: zebrafish anatomy

Genes expressed here (74):
- igf3 (insulin-like growth factor 3): (Adult, RT-PCR) PMID:21084715; (Juvenile:Days 45-89, RT-PCR) PMID:21084715; 1 more
- zp2.1 (zona pellucida glycoprotein 2, tandem duplicate 1): (Adult, RT-PCR) PMID:30364302
- pla2g4ab (phospholipase A2, group IVAb (cytosolic, calcium-dependent)): (Adult, RT-PCR) PMID:29326060
- mmp2 (matrix metallopeptidase 2): (Adult, RT-PCR) PMID:30279677
- tacr3l (tachykinin receptor 3-like): (Adult, RT-PCR) PMID:27580802
- inhbaa (inhibin subunit beta Aa): (Adult, RT-PCR) PMID:30364302
- notch3 (notch receptor 3): (Adult, RT-PCR) PMID:30364302
- cyp2p6 (cytochrome P450, family 2, subfamily P, polypeptide 6): (Adult, RNA in situ) PMID:17157820
- bmp15 (bone morphogenetic protein 15): (Adult, RT-PCR) PMID:16210364; (Adult, RNA in situ) PMID:31399485
- cldng (claudin g): (Adult, RT-PCR) PMID:20553723
- inha (inhibin subunit alpha): (Adult, RT-PCR) PMID:30364302
- cxcl12a (C-X-C motif chemokine ligand 12a): (Juvenile:Days 30-44, RNA in situ) PMID:35588359
- ptgs1 (prostaglandin-endoperoxide synthase 1): (Adult, RT-PCR) PMID:18722378
- oclnb (occludin b): (Adult, RT-PCR) PMID:20553723
- cldn12 (claudin 12): (Adult, RT-PCR) PMID:20553723
- cldni (claudin i): (Adult, RT-PCR) PMID:20553723
- ptges2 (prostaglandin E synthase 2): (Adult, RT-PCR) PMID:18722378
- cldn8.1 (claudin 8.1): (Adult, RT-PCR) PMID:20553723
- pla2g4aa (phospholipase A2, group IVAa (cytosolic, calcium-dependent)): (Adult, RT-PCR) PMID:29326060; (Adult, RT-PCR) PMID:18722378
- h2az2a (H2A.Z variant histone 2a): (Adult, RT-PCR) PMID:19025614
- zp2.5 (zona pellucida glycoprotein 2, tandem duplicate 5): (Adult, RT-PCR) PMID:30364302
- adamts1 (ADAM metallopeptidase with thrombospondin type 1 motif, 1): (Adult, RT-PCR) PMID:30279677
- cbr1l (carbonyl reductase 1-like): (Adult, RT-PCR) PMID:16765461
- mmp9 (matrix metallopeptidase 9): (Adult, RT-PCR) PMID:30279677
- oclna (occludin a): (Adult, RT-PCR) PMID:20553723
- cldn2 (claudin 2): (Adult, RT-PCR) PMID:20553723
- cldna (claudin a): (Adult, RT-PCR) PMID:20553723
- star (steroidogenic acute regulatory protein): (Adult, RT-PCR) PMID:16700073
- rag2 (recombination activating gene 2): (Adult, RNA in situ) PMID:16996591
- mt2 (metallothionein 2): (Adult, RNA in situ) PMID:16526958
- plcg1 (phospholipase C, gamma 1): (Adult, RT-PCR) PMID:18722378
- tp73 (tumor protein p73): (Adult, RNA in situ) PMID:12859970
- tacr3a (tachykinin receptor 3a): (Adult, RT-PCR) PMID:27580802
- paqr8 (progestin and adipoQ receptor family member VIII): (Adult, RT-PCR) PMID:27580802
- cyp17a1 (cytochrome P450 family 17 subfamily A member 1): (Adult, RT-PCR) PMID:16700073; (Adult, RT-PCR) PMID:16765461
- gata4 (GATA binding protein 4): (Adult, RNA in situ) PMID:31399485
- marchf4b (membrane associated ring-CH-type finger 4b): (Adult, RT-PCR) PMID:30364302
- rspo1 (R-spondin 1): (Adult, RNA in situ) PMID:20349143
- cldn1 (claudin 1): (Adult, RT-PCR) PMID:20553723
- fshr (follicle stimulating hormone receptor): (Adult, RT-PCR) PMID:30364302; (Adult, RT-PCR) PMID:15728794; 1 more
- tac3b (tachykinin precursor 3b): (Adult, RT-PCR) PMID:27580802
- egfrb (epidermal growth factor receptor b (erythroblastic leukemia viral (v-erb-b) oncogene homolog, avian)): (Adult, RT-PCR) PMID:35111746
- cyp19a1a (cytochrome P450 family 19 subfamily A member 1a): (Adult, RT-PCR) PMID:16700073; (Adult, RT-PCR) PMID:26719066; 1 more
- amh (anti-Mullerian hormone): (Adult, RT-PCR) PMID:30364302
- adam8b (ADAM metallopeptidase domain 8b): (Adult, RT-PCR) PMID:30279677
- elovl5 (ELOVL fatty acid elongase 5): (Adult, RT-PCR) PMID:19025614
- egf (epidermal growth factor): (Adult, RT-PCR) PMID:35111746
- hsd3b2 (hydroxy-delta-5-steroid dehydrogenase, 3 beta- and steroid delta-isomerase 2): (Adult, RT-PCR) PMID:16700073
- tac3a (tachykinin precursor 3a): (Adult, RT-PCR) PMID:27580802
- lpla (lipoprotein lipase a): (Adult, RT-PCR) PMID:30364302
- adamts8a (ADAM metallopeptidase with thrombospondin type 1 motif, 8a): (Adult, RT-PCR) PMID:30279677
- egfra (epidermal growth factor receptor a (erythroblastic leukemia viral (v-erb-b) oncogene homolog, avian)): (Adult, RT-PCR) PMID:35111746
- cldnb (claudin b): (Adult, RT-PCR) PMID:20553723
- piwil1 (piwi-like RNA-mediated gene silencing 1): (Adult, RNA in situ) PMID:17418113
- lhcgr (luteinizing hormone/choriogonadotropin receptor): (Adult, RT-PCR) PMID:15728794; (Adult, RT-PCR) PMID:27580802
- gadd45ga (growth arrest and DNA damage inducible gamma a): (Adult, RT-PCR) PMID:30364302
- rag1 (recombination activating 1): (Adult, RNA in situ) PMID:16996591
- ptgs2a (prostaglandin-endoperoxide synthase 2a): (Adult, RT-PCR) PMID:18722378
- cyp11a1.1 (cytochrome P450 family 11 subfamily A member 1, tandem duplicate 1): (Adult, RT-PCR) PMID:16700073; (Adult, RT-PCR) PMID:16765461
- cldn11b (claudin 11b): (Adult, RT-PCR) PMID:20553723
- hsd17b3 (hydroxysteroid 17-beta dehydrogenase 3): (Adult, RT-PCR) PMID:16700073
- fads2 (fatty acid desaturase 2): (Adult, RT-PCR) PMID:19025614
- slc2a1b (solute carrier family 2 member 1b): (Adult, RT-PCR) PMID:33945997
- cldn3c (claudin 3c): (Adult, RT-PCR) PMID:20553723
- nanos3 (nanos homolog 3): (Juvenile:Days 45-89, RNA in situ) PMID:17418113; (Juvenile:Days 30-44, RNA in situ) PMID:17418113
- pgrmc1 (progesterone receptor membrane component 1): (Adult, RT-PCR) PMID:30319543; (Adult, RNA in situ) PMID:25720537; 1 more
- ddx4 (DEAD-box helicase 4): (Adult, RNA in situ) PMID:17418113; (Juvenile:Days 30-44, RNA in situ) PMID:17418113
- npm2b (nucleophosmin/nucleoplasmin, 2b): (Juvenile:Days 45-89, western) PMID:25009208
- cldn7b (claudin 7b): (Adult, RT-PCR) PMID:20553723
- abcb5 (ATP binding cassette subfamily B member 5): (Adult, RNA in situ) PMID:34921178
- rplp0 (ribosomal protein, large, P0): (Adult, RT-PCR) PMID:16700073
- cldnd (claudin d): (Adult, RT-PCR) PMID:20553723
- actb2 (actin, beta 2): (Adult, RT-PCR) PMID:16700073
- hsd17b1 (hydroxysteroid 17-beta dehydrogenase 1): (Adult, RT-PCR) PMID:16700073

Further genes annotated to more specific terms (89):
acvr2ba, adad1, alg13, ambra1a, ambra1b, asz1, bdnf, bmi1a, bmpr1bb, bmpr2a, brca2, buc, ca15b, ccnb1, cdk21, cdk4, cdk6, celf1, cpeb1b, cth1, ctnnb1, dazl, ddx5, dmrt1, e2f5,
eed, eif4e1b, ezh1, ezh2, fanca, fancg, fancl, foxh1, gamt, gatm, gdf9, gnaq, grip2a, h2af1al, h2ax, hemgn, hwa, ifitm1, ifitm5, igf2bp3, kif5ba, lsm14b, macf1a, magoh, mos,
nanog, ngfb, npm2a, nup214, org, paqr7b, pcgf1, pcgf5a, pcgf5b, pgr, pgrmc2, phc2a, piwil2, pou5f3, pum2, pum3, rb1, rbbp4, rbm46, rbpms2b, rnf2, ror1, rp2, slbp2, slc6a8,
smc1b, spsb1, spsb4a, stau1, suz12a, sybu, tdrd1, unga, vrtn, wnt5a, wnt8a, zar1, zfyve26, znf711

Structure: ovarian follicle stage I
Stage I follicles (less than 140 microns) contain a stage 1 oocyte and are in the primary growth stage.
Identifier: ZFA:0001263
Synonyms: ovarian follicle stage 1; previtellogenic ovarian follicle
Parent terms: is a ovarian follicle
Child terms with annotated genes: oocyte stage I (94)
